Gene set: H3K4me2_fibroblast of lung_hg19_1
Species: Homo sapiens
Database: Harmonizome dataset ENCODE Histone Modification Site Profiles
Set type: histone modification site profile
Association: gene-histone modification site profile associations by modification of histone near gene in cell line
Measurement: histone DNA-binding by ChIP-seq

Genes (2162):
A2M A4GALT AAA1 AAAS AACS AADAT AAGAB AAK1 AAMDC AAMP AANAT AAR2 AARD AARS1 AARS2 AARSD1 AASDH AASDHPPT AASS AATF ABAT ABCA11P ABCA17P ABCA3 ABCA5
ABCA6 ABCA7 ABCA8 ABCA9 ABCB10 ABCB4 ABCB6 ABCB7 ABCB8 ABCB9 ABCC10 ABCC2 ABCC3 ABCC4 ABCC5 ABCC6P1 ABCC9 ABCD1 ABCD2 ABCD3 ABCD4 ABCE1 ABCF2 ABCF3 ABCG1
ABCG2 ABCG4 ABHD1 ABHD10 ABHD11 ABHD12 ABHD12B ABHD13 ABHD14A ABHD14A-ACY1 ABHD14B ABHD15 ABHD17A ABHD17B ABHD17C ABHD18 ABHD3 ABHD4 ABHD5 ABHD6 ABHD8 ABI1 ABI2 ABI3 ABI3BP
ABL1 ABL2 ABLIM1 ABLIM2 ABLIM3 ABR ABRACL ABT1 ABTB1 ABTB2 ABTB3 ACAA1 ACAA2 ACACA ACAD10 ACAD11 ACAD8 ACAD9 ACADL ACADM ACADS ACADSB ACAP2 ACAP3 ACAT1
ACAT2 ACBD3 ACBD4 ACBD5 ACBD6 ACBD7 ACCS ACD ACE ACER2 ACER3 ACHE ACIN1 ACKR3 ACKR4 ACLY ACMSD ACO1 ACO2 ACOT1 ACOT11 ACOT12 ACOT13 ACOT2 ACOT4
ACOT7 ACOT8 ACOT9 ACOX1 ACOX2 ACOX3 ACP1 ACP2 ACP3 ACP6 ACRBP ACSF2 ACSF3 ACSL1 ACSL6 ACSM3 ACSS1 ACSS2 ACSS3 ACTA1 ACTA2 ACTB ACTC1 ACTG1 ACTL10
ACTL6A ACTMAP ACTN2 ACTN3 ACTR10 ACTR1A ACTR1B ACTR2 ACTR3B ACTR3C ACTR5 ACTR6 ACTR8 ACTRT3 ACVR1 ACVR1B ACVR1C ACVR2A ACVR2B ACVRL1 ACY1 ACY3 ACYP1 ACYP2 ADA
ADAM10 ADAM11 ADAM12 ADAM15 ADAM17 ADAM19 ADAM22 ADAM23 ADAM32 ADAM5 ADAM8 ADAM9 ADAMTS10 ADAMTS12 ADAMTS14 ADAMTS16 ADAMTS17 ADAMTS19 ADAMTS2 ADAMTS3 ADAMTS4 ADAMTS7 ADAMTS8 ADAMTS9 ADAMTSL3
ADAMTSL4 ADAMTSL5 ADAP1 ADAP2 ADAR ADARB1 ADAT1 ADAT2 ADAT3 ADCK1 ADCK2 ADCK5 ADCY1 ADCY3 ADCY4 ADCY5 ADCY6 ADCY8 ADD1 ADD2 ADGB ADGRA3 ADGRB2 ADGRB3 ADGRD1
ADGRD2 ADGRE2 ADGRE5 ADGRF3 ADGRG2 ADGRL1 ADGRL4 ADGRV1 ADH1B ADH1C ADH5 ADHFE1 ADI1 ADIPOR1 ADIPOR2 ADIRF ADISSP ADK ADM ADM2 ADNP ADNP2 ADO ADORA1 ADORA2A-AS1
ADORA2B ADORA3 ADPGK ADPRH ADPRM ADPRS ADRA1A ADRA1B ADRA2A ADRA2B ADRA2C ADRB1 ADRM1 ADSL ADSS1 AEBP1 AEBP2 AEN AFAP1 AFAP1L1 AFAP1L2 AFF1 AFF2 AFF4 AFG3L1P
AFG3L2 AFMID AFTPH AGA AGAP1 AGAP11 AGBL2 AGBL3 AGBL4 AGBL5 AGFG1 AGFG2 AGGF1 AGK AGL AGMAT AGMO AGO1 AGO2 AGO3 AGO4 AGPAT1 AGPAT2 AGPAT3 AGPAT4
AGPAT5 AGPS AGRN AGT AGTPBP1 AGTR1 AGTRAP AGXT2 AHCTF1 AHCY AHCYL1 AHCYL2 AHI1 AHNAK2 AHSA1 AHSA2P AIDA AIF1L AIFM1 AIFM2 AIFM3 AIG1 AIMP1 AIMP2 AIP
AIRE AIRIM AJM1 AK1 AK2 AK3 AK4 AK5 AK7 AK8 AK9 AKAP1 AKAP10 AKAP11 AKAP12 AKAP13 AKAP17A AKAP5 AKAP7 AKAP8 AKAP8L AKAP9 AKIP1 AKIRIN1 AKNA
AKNAD1 AKR1A1 AKR1B1 AKR1B10 AKR1B15 AKR1C1 AKR1E2 AKR7A2 AKR7A3 AKR7L AKT1 AKT1S1 AKT2 AKT3 AKTIP ALAD ALAS1 ALCAM ALDH16A1 ALDH18A1 ALDH1A1 ALDH1A2 ALDH1A3 ALDH1B1 ALDH1L1
ALDH1L2 ALDH2 ALDH3A2 ALDH4A1 ALDH5A1 ALDH6A1 ALDH7A1 ALDH9A1 ALDOA ALDOC ALG1 ALG10 ALG10B ALG11 ALG12 ALG13 ALG14 ALG2 ALG3 ALG5 ALG6 ALG8 ALG9 ALK ALKBH1
ALKBH2 ALKBH3 ALKBH4 ALKBH5 ALKBH6 ALKBH7 ALKBH8 ALLC ALMS1 ALOX12 ALOX5 ALPK1 ALPL ALS2 ALS2CL ALX1 ALX4 ALYREF AMACR AMBRA1 AMDHD1 AMDHD2 AMER1 AMER2 AMFR
AMIGO1 AMIGO2 AMIGO3 AMMECR1L AMN AMN1 AMOT AMOTL1 AMPD2 AMPD3 AMPH AMT AMZ2 AMZ2P1 ANAPC1 ANAPC10 ANAPC11 ANAPC13 ANAPC15 ANAPC16 ANAPC2 ANAPC4 ANAPC5 ANAPC7 ANG
ANGEL1 ANGEL2 ANGPT1 ANGPT2 ANGPTL1 ANGPTL2 ANGPTL4 ANGPTL5 ANK2 ANK3 ANKAR ANKDD1A ANKEF1 ANKFY1 ANKH ANKHD1 ANKHD1-EIF4EBP3 ANKIB1 ANKK1 ANKLE1 ANKLE2 ANKMY1 ANKMY2 ANKRA2 ANKRD1
ANKRD11 ANKRD12 ANKRD13A ANKRD13C ANKRD13D ANKRD16 ANKRD17 ANKRD18A ANKRD18B ANKRD18DP ANKRD19P ANKRD20A5P ANKRD24 ANKRD26 ANKRD27 ANKRD28 ANKRD29 ANKRD30BL ANKRD31 ANKRD33 ANKRD33B ANKRD34B ANKRD35 ANKRD36 ANKRD36B
ANKRD36BP2 ANKRD37 ANKRD39 ANKRD40 ANKRD42 ANKRD44 ANKRD45 ANKRD46 ANKRD49 ANKRD50 ANKRD52 ANKRD53 ANKRD54 ANKRD6 ANKRD63 ANKRD65 ANKRD9 ANKS1A ANKS1B ANKS3 ANKS6 ANKZF1 ANLN ANO10 ANO2
ANO3 ANO4 ANO5 ANO6 ANO8 ANP32A ANP32B ANP32E ANPEP ANTXR1 ANTXR2 ANXA1 ANXA2R ANXA3 ANXA4 ANXA7 AOC3 AOPEP AOX1 AP1AR AP1B1 AP1G1 AP1G2 AP1M1 AP1S1
AP1S2 AP1S3 AP2A1 AP2A2 AP2B1 AP2M1 AP2S1 AP3B1 AP3B2 AP3D1 AP3M1 AP3M2 AP3S1 AP3S2 AP4B1 AP4E1 AP4M1 AP4S1 AP5M1 AP5S1 AP5Z1 APAF1 APBA1 APBA3 APBB1
APBB1IP APBB2 APBB3 APC APC2 APCDD1 APCDD1L APEH APEX1 APEX2 APH1A APH1B API5 APIP APLF APLN APLP1 APLP2 APMAP APOA1 APOA5 APOBEC3B APOBEC3C APOBEC3D APOBEC3F
APOBEC3G APOC1 APOC1P1 APOD APOE APOF APOL1 APOL6 APOM APOO APOOL APPBP2 APPL1 APRT APTX AQP1 AQP11 AQP3 AQP5 AQP6 AQR ARAF ARAP1 ARAP2 ARAP3
ARC ARCN1 AREL1 ARF3 ARF4 ARFGAP1 ARFGAP2 ARFGAP3 ARFGEF1 ARFGEF2 ARFGEF3 ARFIP1 ARFIP2 ARFRP1 ARG2 ARGLU1 ARHGAP1 ARHGAP10 ARHGAP11A ARHGAP11B ARHGAP12 ARHGAP17 ARHGAP19 ARHGAP19-SLIT1 ARHGAP20
ARHGAP22 ARHGAP23 ARHGAP24 ARHGAP26 ARHGAP29 ARHGAP31 ARHGAP33 ARHGAP35 ARHGAP4 ARHGAP40 ARHGAP42 ARHGAP44 ARHGAP5 ARHGAP6 ARHGDIA ARHGDIB ARHGDIG ARHGEF1 ARHGEF10 ARHGEF10L ARHGEF11 ARHGEF16 ARHGEF18 ARHGEF2 ARHGEF25
ARHGEF26 ARHGEF26-AS1 ARHGEF28 ARHGEF3 ARHGEF37 ARHGEF39 ARHGEF40 ARHGEF6 ARHGEF7 ARHGEF9 ARID1A ARID1B ARID2 ARID3A ARID3B ARID3C ARID4A ARID4B ARID5A ARID5B ARIH1 ARIH2 ARIH2OS ARK2N ARL1
ARL10 ARL13B ARL14 ARL14EP ARL15 ARL16 ARL2 ARL2-SNX15 ARL2BP ARL3 ARL4A ARL4C ARL4D ARL5A ARL5B ARL5C ARL6 ARL6IP1 ARL6IP4 ARL6IP5 ARL6IP6 ARL8A ARL9 ARMC1 ARMC10
ARMC2 ARMC3 ARMC6 ARMC7 ARMC8 ARMC9 ARMCX1 ARMCX2 ARMCX3 ARMCX4 ARMCX5 ARMCX5-GPRASP2 ARMCX6 ARMH1 ARMH3 ARMH4 ARNT ARNT2 ARPC1B ARPC2 ARPC3 ARPC4 ARPC4-TTLL3 ARPC5 ARPC5L
ARPIN ARPIN-AP3S2 ARPP19 ARRB1 ARRB2 ARRDC1 ARRDC1-AS1 ARRDC2 ARRDC4 ARSA ARSB ARSD ARSI ARSK ART3 ART4 ART5 ARTN ARV1 ARVCF AS3MT ASAH1 ASAH2B ASAP1-IT1 ASAP2
ASAP3 ASB1 ASB13 ASB16 ASB16-AS1 ASB2 ASB3 ASB4 ASB5 ASB6 ASB7 ASB8 ASB9 ASCC1 ASCC2 ASCC3 ASCL1 ASCL2 ASCL3 ASF1A ASF1B ASGR1 ASH1L ASH2L ASIC1
ASIC3 ASL ASNS ASNSD1 ASPHD1 ASPHD2 ASPN ASPSCR1 ASRGL1 ASS1 ASTE1 ASTN1 ASTN2 ASXL1 ASXL2 ASXL3 ATAD1 ATAD2 ATAD2B ATAD3A ATAD3B ATAD5 ATE1 ATF1 ATF2
ATF3 ATF4 ATF5 ATF6 ATF6B ATF7 ATF7IP ATF7IP2 ATG10 ATG12 ATG13 ATG14 ATG16L1 ATG16L2 ATG2A ATG2B ATG3 ATG4A ATG4B ATG4C ATG4D ATG5 ATG7 ATG9A ATIC
ATL2 ATL3 ATM ATMIN ATOH1 ATOH7 ATOH8 ATOX1 ATP10A ATP10D ATP11A ATP11B ATP11C ATP13A1 ATP13A2 ATP1A1-AS1 ATP1B2 ATP1B3 ATP2A1 ATP2A2 ATP2A3 ATP2B1 ATP2B4 ATP5F1A ATP5F1B
ATP5F1C ATP5F1E ATP5IF1 ATP5MC1 ATP5MC2 ATP5MC3 ATP5ME ATP5MF ATP5MF-PTCD1 ATP5MG ATP5MJ ATP5PB ATP5PD ATP5PF ATP5PO ATP6AP1 ATP6AP2 ATP6V0A1 ATP6V0A2 ATP6V0C ATP6V0CP3 ATP6V0D1 ATP6V0E1 ATP6V0E2 ATP6V1C1
ATP6V1C2 ATP6V1D ATP6V1E1 ATP6V1E2 ATP6V1F ATP6V1G1 ATP6V1G2 ATP6V1H ATP7A ATP7B ATP8A1 ATP8A2 ATP8B1 ATP8B2 ATP8B3 ATP9A ATP9B ATPAF1 ATPAF2 ATR ATRAID ATRIP ATRN ATRNL1 ATRX
ATXN10 ATXN1L ATXN2L ATXN3 ATXN7 ATXN7L1 ATXN7L2 ATXN7L3 ATXN7L3B AUH AUNIP AUP1 AURKAIP1 AURKB AUTS2 AVEN AVL9 AVPI1 AVPR1A AVPR1B AVPR2 AXDND1 AXIN1 AZIN1 AZIN2
B2M B3GALNT1 B3GALNT2 B3GALT2 B3GALT5-AS1 B3GALT6 B3GAT2 B3GAT3 B3GLCT B3GNT1 B3GNT2 B3GNT4 B3GNT5 B3GNT8 B3GNT9 B4GALNT1 B4GALNT2 B4GALNT3 B4GALNT4 B4GALT2 B4GALT3 B4GALT4 B4GALT5 B4GALT6 B4GALT7
B9D1 B9D2 BAALC BAALC-AS2 BABAM1 BABAM2 BACC1 BACE1 BACE2 BACH2 BAD BAG1 BAG4 BAG5 BAHCC1 BAHD1 BAIAP2 BAIAP2L1 BAIAP3 BAK1 BAMBI BANF1 BANK1 BANP BAP1
BARD1 BARHL1 BARHL2 BARX2 BATF2 BATF3 BAX BAZ1A BAZ1B BAZ2B BBIP1 BBLN BBOF1 BBS1 BBS10 BBS12 BBS2 BBS4 BBS5 BBS7 BBS9 BBX BCAM BCAP29 BCAP31
BCAS2 BCAS3 BCAS4 BCAT1 BCAT2 BCCIP BCDIN3D BCHE BCKDHA BCKDHB BCKDK BCL10 BCL11A BCL11B BCL2 BCL2A1 BCL2L10 BCL2L11 BCL2L12 BCL2L13 BCL2L2 BCL2L2-PABPN1 BCL6B BCL7A BCL7B
BCL7C BCL9 BCO1 BCO2 BCR BCRP2 BCS1L BDH2 BDKRB1 BDKRB2 BDNF BDNF-AS BDP1 BEAN1 BECN1 BEGAIN BEND3 BEND4 BEND6 BEST1 BEST4 BET1 BET1L BEX1 BEX2
BEX4 BEX5 BFAR BFSP1 BGN BHLHA15 BHLHE22 BHLHE41 BHMT BHMT2 BICC1 BICD1 BICD2 BICDL1 BID BIK BIN1 BIN3 BIRC2 BIRC3 BIRC5 BIRC6 BIVM BLCAP BLM
BLMH BLOC1S2 BLOC1S3 BLOC1S4 BLOC1S5 BLOC1S5-TXNDC5 BLOC1S6 BLVRA BLVRB BLZF1 BMAL1 BMAL2 BMERB1 BMF BMI1 BMP2 BMP2K BMP3 BMP5 BMP6 BMP8A BMPER BMPR1A BMPR1B BMPR2
BMS1 BMS1P4 BNC1 BNIP1 BNIP2 BNIP3 BNIP3L BOC BOD1 BOD1L1 BOK BOK-AS1 BOLA1 BOLA3 BOLA3-DT BOLL BOP1 BORA BORCS6 BORCS7 BORCS7-ASMT BPGM BPHL BPNT1 BPTF
BRAF BRAP BRAT1 BRCA1 BRCA2 BRCC3 BRD1 BRD3 BRD4 BRD7 BRD8 BRD9 BRF1 BRF2 BRI3BP BRINP2 BRINP3 BRIP1 BRIX1 BRK1 BRME1 BRMS1 BRMS1L BROX BRPF1
BRPF3 BRSK1 BRSK2 BRWD1 BRWD1-AS1 BRWD3 BSCL2 BSDC1 BSN BSN-DT BSPRY BST1 BTAF1 BTBD10 BTBD19 BTBD2 BTBD3 BTBD6 BTBD7 BTBD8 BTBD9 BTC BTD BTF3 BTF3L4
BTG2 BTG3 BTG4 BTN1A1 BTN2A1 BTN2A2 BTN2A3P BTN3A1 BTN3A2 BTN3A3 BTRC BUB1 BUB1B BUB3 BUD13 BUD31 BYSL BZW1 BZW2 C10orf53 C10orf67 C10orf88 C10orf95 C11orf24 C11ORF48
C11orf52 C11orf58 C11orf65 C11orf68 C11orf71 C11orf87 C11orf91 C11orf96 C12orf43 C12orf56 C12orf57 C12orf60 C12orf71 C14orf119 C14orf132 C14orf39 C14orf93 C15orf40 C15orf61 C16orf46 C16orf86 C16orf89 C16orf95 C17orf100 C17orf107
C17orf58 C17orf75 C18ORF21 C18orf32 C18orf54 C18orf63 C19orf12 C19orf25 C19orf44 C19orf47 C19orf48P C19orf53 C19orf73 C1D C1GALT1 C1GALT1C1 C1orf115 C1orf122 C1orf159 C1orf174 C1orf21 C1orf216 C1orf35 C1orf50 C1orf52
C1orf53 C1orf54 C1orf56 C1orf74 C1QBP C1QL1 C1QL3 C1QL4 C1QTNF1 C1QTNF2 C1QTNF3 C1QTNF4 C1QTNF6 C1QTNF7 C1QTNF9B C1R C1RL C1RL-AS1 C1S C20orf141 C20orf96 C21orf58 C21orf91 C21orf91-OT1 C22orf15
C22orf23 C22orf39 C2CD2 C2CD2L C2CD3 C2CD4A C2CD4B C2CD5 C2orf15 C2orf42 C2orf68 C2orf69 C2orf72 C2orf76 C3AR1 C3orf38 C3orf49 C3orf52 C3orf62 C3orf70 C3orf80 C4orf33 C4orf36 C4orf51 C5orf15
C5orf22 C5orf24 C5orf34 C5orf52 C5orf63 C6orf120 C6orf132 C6orf141 C6orf52 C6orf62 C6orf89 C7orf25 C7orf57 C8G C8orf33 C8orf34 C8orf44 C8orf44-SGK3 C8orf48 C8orf58 C8orf76 C8orf82 C9orf163 C9orf40 C9orf43
C9orf50 C9orf72 C9orf78 C9orf85 CA11 CA12 CA13 CA14 CA2 CA3 CA4 CA5B CA5BP1 CA7 CA8 CAAP1 CAB39L CABCOCO1 CABIN1 CABLES2 CABP1 CABYR CACFD1 CACHD1 CACNA1A
CACNA1B CACNA1C CACNA1D CACNA1E CACNA1F CACNA1G CACNA1H CACNA1S CACNA2D1 CACNA2D3 CACNB1 CACNB2 CACNB3 CACNB4 CACNG4 CACTIN CACTIN-AS1 CACUL1 CACYBP CAD CADM1 CADM2 CADM4 CADPS CADPS2
CAGE1 CAHM CALB1 CALB2 CALCB CALCOCO1 CALCOCO2 CALCRL CALHM2 CALM1 CALM3 CALML4 CALR CALR3 CALY CAMK1 CAMK1D CAMK1G CAMK2G CAMK2N2 CAMK4 CAMKK1 CAMKK2 CAMKMT CAMLG
CAMSAP1 CAMSAP2 CAMTA1 CAMTA2 CAND1 CAND2 CANX CAP1 CAP2 CAPG CAPN1 CAPN10 CAPN15 CAPN5 CAPN7 CAPNS1 CAPRIN1 CAPRIN2 CAPS2 CAPZA1 CAPZA2 CAPZB CARD10 CARD16 CARD19
CARD6 CARD8 CARD9 CARF CARHSP1 CARINH CARM1 CARNMT1 CARS1 CARS2 CASC15 CASC2 CASC3 CASD1 CASK CASKIN1 CASKIN2 CASP10 CASP12 CASP2 CASP3 CASP4 CASP6 CASP7 CASP8
CASP8AP2 CASP9 CAST CASZ1 CAT CATSPER2P1 CATSPERD CATSPERE CATSPERG CATSPERT CBFA2T2 CBFB CBL CBLB CBLL1 CBLN3 CBR1 CBR3 CBR4 CBS CBX1 CBX2 CBX3 CBX3P2 CBX4
CBX5 CBX6 CBX7 CBX8 CBY1 CC2D1A CC2D1B CC2D2A CC2D2B CCAR1 CCAR2 CCBE1 CCDC102A CCDC102B CCDC106 CCDC107 CCDC110 CCDC112 CCDC117 CCDC12 CCDC121 CCDC122 CCDC124 CCDC126 CCDC127
CCDC13 CCDC134 CCDC136 CCDC137 CCDC138 CCDC14 CCDC141 CCDC142 CCDC144BP CCDC146 CCDC148 CCDC149 CCDC15 CCDC150 CCDC152 CCDC157 CCDC159 CCDC160 CCDC163 CCDC167 CCDC169 CCDC169-SOHLH2 CCDC17 CCDC170 CCDC171
CCDC174 CCDC175 CCDC177 CCDC178 CCDC18 CCDC180 CCDC181 CCDC184 CCDC185 CCDC186 CCDC22 CCDC24 CCDC25 CCDC28A CCDC28B CCDC3 CCDC32 CCDC34 CCDC38 CCDC39 CCDC40 CCDC42 CCDC43 CCDC47 CCDC51
CCDC57 CCDC59 CCDC6 CCDC61 CCDC62 CCDC63 CCDC66 CCDC68 CCDC69 CCDC7 CCDC71 CCDC71L CCDC73 CCDC74A CCDC74B CCDC77 CCDC78 CCDC8 CCDC81 CCDC82 CCDC83 CCDC85A CCDC85C CCDC86 CCDC87
CCDC88A CCDC88C CCDC89 CCDC9 CCDC90B CCDC92 CCDC93 CCDC97 CCDC9B CCKAR CCKBR CCL2 CCM2 CCNA1 CCNA2 CCNB1 CCNB1IP1 CCNB2 CCNC CCND1 CCND2 CCND3 CCNDBP1 CCNE1 CCNE2
CCNF CCNG1 CCNG2 CCNH CCNI2 CCNJ CCNJL CCNK CCNL2 CCNO CCNT1 CCNT2 CCNYL1 CCP110 CCPG1 CCR1 CCRL2 CCS CCSAP CCSER1 CCSER2 CCT2 CCT3 CCT4 CCT5
CCT6A CCT6A2P CCT6A3P CCT6B CCT7 CCT8 CCZ1 CCZ1B CD109 CD14 CD151 CD160 CD164 CD1D CD200 CD24 CD248 CD2AP CD2BP2 CD302 CD320 CD34 CD36 CD38 CD4
CD40 CD46 CD47 CD55 CD58 CD68 CD72 CD74 CD82 CD83 CD8A CD96 CD99L2 CD99P1 CDA CDADC1 CDAN1 CDC123 CDC14A CDC14B CDC16 CDC20 CDC20B CDC23 CDC25A
CDC25B CDC25C CDC26 CDC27 CDC34 CDC37 CDC37L1 CDC40 CDC42 CDC42BPA CDC42BPB CDC42BPG CDC42EP1 CDC42EP2 CDC42EP5 CDC42SE1 CDC42SE2 CDC45 CDC5L CDC6 CDC7 CDC73 CDCA3 CDCA4 CDCA5
CDCA7 CDCA7L CDCA8 CDCP1 CDCP2 CDH11 CDH15 CDH18 CDH2 CDH24 CDH4 CDH6 CDHR1 CDHR2 CDHR4 CDIN1 CDIP1 CDIPT CDK10 CDK11A CDK11B CDK12 CDK14 CDK15 CDK16
CDK17 CDK18 CDK19 CDK2 CDK20 CDK2AP1 CDK2AP2 CDK4 CDK5 CDK5R1 CDK5R2 CDK5RAP1 CDK5RAP2 CDK5RAP3 CDK8 CDK9 CDKAL1 CDKL1 CDKL2 CDKL3 CDKL4 CDKL5 CDKN1B CDKN1C CDKN2A-AS1
CDKN2AIP CDKN2B CDKN2D CDKN3 CDNF CDO1 CDON CDPF1 CDR2L CDRT15P3 CDS1 CDS2 CDT1 CDYL2 CEBPA CEBPB CEBPD CEBPG CEBPZ CECR2 CELF1 CELF4 CELF6 CELSR1 CELSR2
CELSR3 CEMP1 CENATAC CEND1 CENPA CENPB CENPBD1P CENPC CENPE CENPF CENPH CENPI CENPK CENPL CENPM CENPN CENPO CENPP CENPQ CENPS CENPS-CORT CENPU CENPV CENPW CEP104
CEP112 CEP120 CEP126 CEP131 CEP135 CEP15 CEP152 CEP162 CEP164 CEP170 CEP170B CEP19 CEP192 CEP250 CEP290 CEP295 CEP350 CEP41 CEP44 CEP55 CEP57 CEP57L1 CEP63 CEP68 CEP70
CEP72 CEP76 CEP78 CEP83 CEP85 CEP89 CEP97 CEPT1 CERCAM CERK CERKL CERS1 CERS2 CERS5 CERS6 CES1 CES1P1 CES2 CETN2 CETN3 CETN4P CETP CFAP119 CFAP161 CFAP184
CFAP206 CFAP20DC CFAP210 CFAP221 CFAP263 CFAP276 CFAP298 CFAP299 CFAP300 CFAP36 CFAP410 CFAP418 CFAP43 CFAP44 CFAP45 CFAP46 CFAP52 CFAP53 CFAP57 CFAP58 CFAP61 CFAP65 CFAP68 CFAP69 CFAP70
CFAP73 CFAP77 CFAP90 CFAP95 CFAP97 CFAP97D1 CFD CFDP1 CFH CFI CFL1 CFL1P1 CFLAR CFTR CGA CGB7 CGGBP1 CGN CGNL1 CGREF1 CGRRF1 CH25H CHAC1 CHAC2 CHAD
CHAF1A CHAF1B CHAMP1 CHCHD1 CHCHD10 CHCHD2 CHCHD3 CHCHD4 CHCHD5 CHCHD6 CHCHD7 CHCT1 CHD1 CHD1L CHD3 CHD5 CHD6 CHD7 CHD8 CHD9 CHDH CHEK1 CHEK2 CHERP CHFR
CHGB CHI3L2 CHIC1 CHKA CHKB CHKB-CPT1B CHL1 CHLSN CIMAP2 CIMIP2C CIMIP5 CIMIP6 CIROZ CLBA1 CLMB COA8 COQ8A COQ8B COXFA4L3 CPAP CPLANE1 CRYBG1 CSTPP1 CYBC1 CYREN
CZIB DCPH1 DEMA1 DEPP1 DEUP1 DGLUCY DMAC2 DMAC2L DNAAF19 DNAAF8 DNAAF9 DNAI7 DOCK8-AS1 DORIP1 DRC2 EMSY EPCIP-AS1 EPOP ERG28 FAAP100 FAAP20 FAAP24 FAM120A2P FAM241A FAM241B
FERRY3 FIMP1 FIRRM FLACC1 FMC1 FNDC11 FSAF1 FYB2 GATD3 GET3 GOLM2 GON7 GPAT3 GPAT4 GPRASP3 GRK3 HDHD5-AS1 HDIP1 HIKESHI HOATZ HPF1 HROB IFTAP IHO1 IL40
ILRUN INAVA INSYN1 INTS13 INTS15 IRX2-DT JHY KCNJ5-AS1 KICS2 KNL1 KYAT1 KYAT3 LIAT1 LINC01621 LINC02693 LINC02817 LINC02872 LINC02897 LINC02902 LINC02909 LINC02913 LINC03040 LINC03042 LTAP1 LY6S-AS1
MAIP1 MAPDA MCUB MEIOC METTL26 MICOS13 MIR1915HG MISO1 MIX23 MOSMO MRNIP MTRES1 MTRFR MYG1 NAXD NAXE NCBP3 NDUFAF8 NICOL1 NKAPD1 NOCT NOPCHAP1 ODAD1 ODAD2 ODAD3
ODR4 PAK6-AS1 PAXX PCOTH PEAK3 PEX39 PGCKA1 PGGHG PHAF1 PIERCE1 PKD1L1-AS1 POLR1G POPDC1 POPDC1-AS1 PRMT2IP PRXL2C QNG1 QTGAL RAB5IF RBIS REX1BD RIMOC1 RIOX1 RLIG1 RMC1
RMP64 RNF32-DT RPP38-DT RTL10 RTRAF RUSF1 S1PR3 SAMTOR SELENOH SGF29 SHFL SHLD1 SLF1 SLIRP-OT1 SMIM29 SNHG28 SNHG32 SPACA9 SPACDR SPINDOC SPMIP3 SPMIP4 SPOUT1 SPRING1 STMP1
STUM SVBP TCIM TEDC1 TEDC2 TIMM29 TLE5 TMEM121B TMEM132E-DT TMEM250 TMEM266 TMEM267 TMEM268 TOP6BL TRAPPC14 TRIR TRMO TSLIG2 TWNK UQCC6 VMA22 VPS35L VPS50 VSIR VXN
WASHC3 WDCP XTBD1 YJU2 YJU2B YWHAH-AS1 ZFTA ZNF22-AS1 ZNG1A ZNG1B ZNG1C ZNG1E
